Organism: Candida parapsilosis CDC317
Source: Gene Ontology annotations
Aspect: cellular component
Evidence codes: IEA electronic annotation

Genes annotated directly (1):
- CPAR2_808600 (uncharacterized protein): part of, IEA

GO term: transcription factor TFIID complex
A complex composed of TATA binding protein (TBP) and TBP associated factors (TAFs); the total mass is typically about 800 kDa. Most of the TAFs are conserved across species. In TATA-containing promoters for RNA polymerase II (Pol II), TFIID is believed to recognize at least two distinct elements, the TATA element and a downstream promoter element. TFIID is also involved in recognition of TATA-less Pol II promoters. Binding of TFIID to DNA is necessary but not sufficient for transcription initiation from most RNA polymerase II promoters.
Identifier: GO:0005669
Parent terms: is a RNA polymerase II transcription regulator complex; part of RNA polymerase II, holoenzyme
